Organism: Mus musculus
Source: Enrichr library MGI Mammalian Phenotype Level 4 2024
Set type: genes associated with a phenotype
Resource: http://www.informatics.jax.org/

Genes (9):
- Asz1 (ankyrin repeat, SAM and basic leucine zipper domain containing 1)
- Dnmt3a (DNA methyltransferase 3A)
- Dnmt3l (DNA methyltransferase 3-like)
- Fanci (Fanconi anemia, complementation group I)
- Gpat2 (glycerol-3-phosphate acyltransferase 2, mitochondrial)
- Mael (maelstrom spermatogenic transposon silencer)
- Mov10l1 (Mov10 like RISC complex RNA helicase 1)
- PRDM7
- Tdrd9 (tudor domain containing 9)

Gene list: Abnormal DNA Methylation During Gametogenesis MP:0008878
